Compound: floxuridine
Species: Homo sapiens
Database: DSigDB
Evidence: approved drug, PubChem bioassay activity

Targets (18):
- APP (amyloid beta precursor protein)
- TDP1 (tyrosyl-DNA phosphodiesterase 1): Potency 0.0021 uM; Potency 0.003 uM; Potency 0.0067 uM; Potency 0.0094 uM
- TYMS (thymidylate synthetase)
- CYP3A4 (cytochrome P450 family 3 subfamily A member 4)
- NCOA1 (nuclear receptor coactivator 1)
- NCOA3 (nuclear receptor coactivator 3)
- CYP2C9 (cytochrome P450 family 2 subfamily C member 9)
- TP53 (tumor protein p53): Potency 0.9439 uM; Ratio Potency (uM) 1.41232 uM
- IDH1 (isocitrate dehydrogenase (NADP(+)) 1): Potency 0.4611 uM
- CYP2C19 (cytochrome P450 family 2 subfamily C member 19)
- NFE2L2 (NFE2 like bZIP transcription factor 2): Ratio Potency (uM) 0.334889 uM
- RELA (RELA proto-oncogene, NF-kB subunit)
- CYP2D6 (cytochrome P450 family 2 subfamily D member 6 (gene/pseudogene))
- KLF5 (KLF transcription factor 5)
- MMP14 (matrix metallopeptidase 14)
- NFKB1 (nuclear factor kappa B subunit 1)
- JAK2 (Janus kinase 2)
- CYP1A2 (cytochrome P450 family 1 subfamily A member 2)
